Rnf14
Mus musculus, miEAA, miRTarBase mature

microRNAs (2):
- mmu-miR-541-5p
- mmu-miR-223-3p
